Organism: Danio rerio
Source: Gene Ontology annotations
Aspect: biological process
Evidence codes: ISS sequence or structural similarity

Genes annotated directly (2):
- ccdc25 (coiled-coil domain containing 25): involved in, ISS
- cfap20 (cilia and flagella associated protein 20): involved in, ISS

Further genes annotated to more specific terms (77):
abl1, adam8b, akt3b, apela, arhgef39, asap1a, asap1b, c3a.1, ccl33.3, ccl39.2, ccn1, ccn1l2, csf1ra, csf1rb, dock8, egfl6, elp5, elp6, f3b, fgf1a, fgf3, fgf8a, flt4, gata3, gnb1a,
il6r, kdr, kdrl, kita, kitb, lta, ltb4r2a, mt2, npas4l, nrp1a, nsmfb, pdgfaa, pdgfbb, pdgfc, pdgfrb, pik3cg, plvapb, ptk2ba, ripor2, s1pr1, sack1ha, sack1hb, sema3aa, sema3ab, sema3b,
sema3c, sema3d, sema3e, sema4aa, sema4ab, sema4d, sema4e, sema4f, sema4gb, sema5a, sema5ba, sema6d, sema7a, shtn1, si:ch211-113g11.6, si:ch211-167j9.5, si:dkey-49n23.1, si:rp71-17i16.5, srpx2, stk39, syk, tacr2, tek, tmem201, vegfaa,
zgc:153759, znf703

GO term: positive regulation of cell motility
Any process that activates or increases the frequency, rate or extent of cell motility.
Identifier: GO:2000147
Synonyms: positive regulation of cell locomotion; positive regulation of movement of a cell
Parent terms: is a positive regulation of locomotion; is a positive regulation of cellular process; is a regulation of cell motility
Regulates: positively regulates cell motility
Child terms with annotated genes: positive regulation of cell migration (76); positive regulation of cilium-dependent cell motility (1)
